# autosomal dominant isolated macrothrombocytopenia 1

Organism: Xenopus tropicalis
Source: Alliance of Genome Resources disease annotations
Evidence codes: IEA electronic annotation

A thrombocytopenia that is characterized by macrothrombocytopenia with normal platelet aggregation and has material basis in autosomal dominant inheritance of mutation in the tubulin beta-1 (TUBB1) gene on chromosome 20q13.3.

Associated genes (7):
- tubb4b (tubulin beta 4B class IVb): implicated via orthology, IEA based on TUB2 (Sce)
- tubb6 (tubulin beta 6 class V): implicated via orthology, IEA based on TUB2 (Sce)
- tubb1 (tubulin beta 1 class VI): implicated via orthology, IEA based on TUB2 (Sce), TUBB1 (Hsa)
- tubb4a (tubulin beta 4A class IVa): implicated via orthology, IEA based on TUB2 (Sce)
- tubb (tubulin beta class I): implicated via orthology, IEA based on TUB2 (Sce)
- tubb3 (tubulin beta 3 class III): implicated via orthology, IEA based on TUB2 (Sce)
- tubb2b (tubulin beta 2B class IIb): implicated via orthology, IEA based on TUB2 (Sce)

Identifier: DOID:0090102
Synonyms: autosomal dominant macrothrombocytopenia TUBB1-related; MACTHC1; TUBB1-RELATED CONDITION
Parent terms: is a autosomal dominant disease; is a Isolated Macrothrombocytopenia
